ALX4 (Homo sapiens): relations recorded in MSigDB transcription factor motif sets

ALX4 controls expression of CCDC140; COL2A1; FAM89B; HSD11B1; IL6R; JUN; KCNK9; KLK9; LMO3; SNAP25; TCF7L2; ZBTB8A; ZNF532; ZNF569; ZNF570; ZNRD2.
ALX4 has its expression controlled by ESRRA; MYC; MYCN; NFE2L1; PAX4; TCF3; ZBTB14.